# hypodermal cell(WBbt:0007846)

Organism: Caenorhabditis elegans
Source: WormEnrichr library Anatomic Associations WormBase 2018
Set type: genes associated with an anatomical structure

Genes (499):
aakg-5, abcf-3, abcx-1, ace-2, acn-1, aco-1, acs-20, acs-3, acs-4, adbp-1, add-1, aff-1, agmo-1, agr-1, aldo-2, alg-1, alg-2, alh-9, alr-1, amph-1, ant-1.2, apl-1, apr-1, apx-1, arf-5,
arl-1, arx-2, asp-6, bah-1, bar-1, bath-42, baz-2, bed-3, bet-1, bgnt-1.8, bicd-1, bli-1, blmp-1, bro-1, btbd-10, bub-1, bus-12, bus-18, bus-2, bus-4, bus-8, C06G1.1, C14C6.3, C23G10.11, cacn-1,
cam-1, cat-4, catp-6, ccdc-55, cdc-25.2, cdc-42, cdc-6, cdh-10, cdh-3, ceh-1, ceh-10, ceh-13, ceh-14, ceh-16, ceh-20, ceh-32, ceh-43, ceh-6, ceh-88, ceh-93, cest-24, chc-1, che-14, chup-1, cki-1,
cki-2, clc-2, clh-1, clp-7, cnb-1, cnc-4, cog-1, cogc-3, col-121, col-19, col-38, col-49, col-7, col-71, cpz-1, crh-2, cri-2, crml-1, ctbp-1, cuc-1, cul-2, cut-1, cut-5, cut-6, cwn-1,
cwn-2, cye-1, dac-1, daf-14, daf-16, daf-19, daf-2, daf-3, daf-31, daf-36, daf-4, daf-41, daf-5, daf-9, dao-4, dcar-1, ddb-1, ddr-2, ddx-23, dgn-1, dhhc-4, dhp-1, dmd-3, dnc-2, doxa-1,
dpl-1, dpy-14, dpy-19, dpy-22, dpy-31, dpy-7, dre-1, drl-1, eak-3, eak-4, eak-6, eak-7, eff-1, efn-2, efn-4, egl-17, egl-18, egl-44, ehbp-1, elp-1, elt-1, elt-3, elt-6, eor-1, eor-2,
eps-8, ets-4, evl-20, exoc-7, F53A10.2, fasn-1, fbl-1, fhod-1, fmo-4, frk-1, fzr-1, gap-2, gcn-1, ger-1, gfat-1, gfrp-1, gid-8, glo-2, gly-1, gly-16, gly-18, gly-3, gos-28, gpb-1, grd-10,
grd-13, grd-16, grd-3, grd-5, grd-7, grl-10, grl-27, H10E21.1, H16D19.3, hasp-1, hbl-1, hch-1, hcp-3, hda-4, hex-4, hlh-11, hmg-20, hmp-1, hmr-1, hpk-1, hpl-1, hsd-1, hsp-4, icl-1, igcm-1,
igcm-3, inx-11, inx-12, inx-13, itr-1, K06H6.1, K10B3.1, K10C3.4, kcnl-2, kin-15, kin-16, kin-19, kin-20, lag-2, lbp-5, lep-2, let-19, let-413, let-502, let-607, let-7, let-805, lgg-1, lin-13, lin-14,
lin-17, lin-22, lin-23, lin-25, lin-29, lin-3, lin-35, lin-39, lin-4, lin-41, lin-42, lin-44, lin-46, lip-1, lipl-4, lis-1, lit-1, lite-1, lnkn-1, lon-3, lon-8, lpr-1, lpr-5, lron-9, lrp-1,
ltd-1, mab-10, mab-20, mab-21, mab-23, mab-31, mab-5, mab-7, mcm-4, mec-5, mec-8, mfb-1, mig-14, mig-22, mir-228, mir-237, mir-247, mir-249, mir-34, mir-42, mir-43, mir-44, mir-48, mir-52, mir-53,
mir-54, mir-55, mir-56, mir-57, mir-61, mir-84, mlt-10, mlt-7, mlt-8, mml-1, mom-2, mrp-1, mtm-6, mtm-9, mup-4, myrf-1, nas-11, nas-21, nas-23, nas-27, nas-3, nas-33, nas-36, nas-37, nas-6,
nas-7, nas-9, nck-1, ncr-1, ncr-2, ncx-9, ndg-4, nekl-2, nekl-3, ngat-1, nhr-113, nhr-127, nhr-148, nhr-150, nhr-165, nhr-168, nhr-206, nhr-208, nhr-25, nhr-260, nhr-37, nhr-41, nhr-60, nhr-66, nhr-67,
nhr-71, nhr-72, nhr-73, nhr-74, nhr-75, nhr-76, nhr-77, nhr-81, nhr-82, nhr-89, nhr-91, nhx-3, nhx-8, nlp-29, nmy-2, nob-1, noca-1, nrf-6, nstp-4, nud-2, ogt-1, osm-11, osm-8, pah-1, pak-1,
pan-1, paqr-2, pat-12, pax-1, pax-3, pcbd-1, pdi-3, peb-1, pig-1, plx-1, plx-2, pmr-1, pmt-1, pnc-1, pop-1, ppk-1, pps-1, pry-1, psa-3, pst-1, ptps-1, ptrn-1, pud-3, pud-4, pudl-1,
pudl-2, pxf-1, qua-1, R09A8.5, R09B5.11, rab-10, rab-6.2, ram-5, rbm-26, rcan-1, rcat-1, rdy-2, ref-1, rep-1, rhgf-2, rig-4, rme-8, rncs-1, rnf-121, rnt-1, rol-3, rpa-2, rpl-5, rpn-13, rsd-3,
sax-1, sax-7, scc-1, sdf-9, sea-2, sel-2, sel-7, selt-1.1, sem-4, set-1, sgcb-1, sin-3, slt-1, sma-3, sma-6, sma-9, smf-1, smf-3, smo-1, smp-1, snf-12, snr-5, somi-1, sop-3, sox-2,
spsb-1, sptf-1, sptf-3, sqst-1, sqv-4, sqv-7, srap-1, srf-3, srj-45, srp-2, sta-2, sulp-5, sur-5, swsn-4, sys-1, syx-4, syx-6, T07D10.3, T14B1.1, T26E4.4, T27A10.6, tat-3, tax-6, tba-8, tbc-3,
tcer-1, tcl-2, teg-1, ten-1, tiar-1, tlp-1, tmem-184, toh-1, trak-1, trd-1, trxr-1, tsp-15, ttm-1, ttr-3, ubc-12, ufm-1, unc-115, unc-129, unc-130, unc-23, unc-40, unc-44, unc-62, unc-73, unc-83,
unc-94, vab-1, vab-15, vab-23, vab-7, vav-1, vha-12, vha-17, vha-5, vps-52, wdr-5.1, wrm-1, wrt-1, wrt-4, wrt-5, wrt-8, wts-1, Y43C5A.3, yap-1, zfp-1, zfp-2, zig-10, zipt-9, ztf-6
